# Abnormal cochlea morphology

Organism: Homo sapiens
Source: DisGeNET, all sources
Class: Anatomical Abnormality

Score 0.1 to 0.3 (16):
TIMM8A HARS1 MT-TS2 MYO7A NDP POU3F4 CLRN1 USH1C CIB2 ARSG COG4 SETBP1 CDH23 PCDH15 CEP78 USH1G

UMLS: C4025858
